HP_ABNORMAL_TRAGUS_MORPHOLOGY
Homo sapiens, MSigDB 2026.2.Hs, Human Phenotype Ontology

Abnormal tragus morphology. An abnormality of the tragus. [https://orcid.org/0000-0002-0736-9199]

Exact source: HP:0009912

Members (15):
- DACT1 (dishevelled binding antagonist of beta catenin 1)
- EFTUD2 (elongation factor Tu GTP binding domain containing 2)
- FBXO11 (F-box protein 11)
- GLI2 (GLI family zinc finger 2)
- HYAL2 (hyaluronidase 2)
- KAT6A (lysine acetyltransferase 6A)
- KCTD1 (potassium channel tetramerization domain containing 1)
- MED16 (mediator complex subunit 16)
- NUP188 (nucleoporin 188)
- PIGN (phosphatidylinositol glycan anchor biosynthesis class N)
- RAP1B (RAP1B, member of RAS oncogene family)
- RNU4ATAC (RNA, U4atac small nuclear)
- SALL1 (spalt like transcription factor 1)
- SF3B2 (splicing factor 3b subunit 2)
- SMCHD1 (structural maintenance of chromosomes flexible hinge domain containing 1)
